# ap-3 adaptor complex

Organism: Homo sapiens
Source: Harmonizome dataset GO Cellular Component Annotations 2015
Set type: cellular component

A heterotetrameric AP-type membrane coat adaptor complex that consists of beta3, delta, mu3 and sigma3 subunits and is found associated with endosomal membranes. AP-3 does not appear to associate with clathrin in all organisms. In at least humans, the AP-3 complex can be heterogeneric due to the existence of multiple subunit isoforms encoded by different genes (beta3A and beta3B, mu3A and mu3B, and sigma3A and sigma3B). (Gene Ontology, GO_0030123)

Genes (4):
- AP3B2 (adaptor related protein complex 3 subunit beta 2)
- AP3S2 (adaptor related protein complex 3 subunit sigma 2)
- AP3B1 (adaptor related protein complex 3 subunit beta 1)
- AP3S1 (adaptor related protein complex 3 subunit sigma 1)

Link: http://amigo.geneontology.org/amigo/term/GO:0030123
